Organism: Homo sapiens
Source: ChEA3 tissue library, colon
Content: genes co-expressed with the factor in samples of this tissue

Co-expressed genes (300):
JUND DUSP1 STK11 JUNB GAS6 SLC25A25 ADAMTSL4 PPP1R37 RHOB SLC66A2 C11orf96 MCL1 TSC22D3 PPP1R15A ACAP3 H6PD KLF4 METRNL FOS NCK2 TADA2B PER1 SRF TMEM250 DENND2A
EHBP1L1 COL6A2 CH507-42P11.8 ALKBH7 CSRNP1 KLF6 NOP53 MAFK OTUD1 PLK3 PLEKHG2 IER2 SH3PXD2A GTPBP6 AEBP1 FBXW4 COL5A1 BAG1 AKAP17A NR1H2 SOCS3 TMEM259 YPEL5 FAM20C INPPL1
MYLIP HSPA2 PIM1 ALDH16A1 ATF3 VPS51 MIDN STIM1 FLOT1 ANAPC16 TNRC18 GARIN4 ZNF703 CNOT12 COL5A3 UBXN6 PDLIM2 CROCC KLF2 CITED2 EVA1B DGKQ FBH1 NR4A1 MXD4
CEBPD PIM3 JUN CTBP1 IGFBP7 FOSL2 NFIL3 RALGDS ULK1 PLEKHM2 H1-10 KCNG2 WDR81 PIGQ ANKRD9 PHF1 ADD1 PACS2 F2RL3 NBL1 ESRRA HECA IRS2 FOXF2 COL6A3
ZNF316 COL6A1 GTF2IRD2B KDM4B NIBAN2 SDF4 PKD1P6 MIB2 RABL6 THBD SNX21 MOB2 RIPOR3 USF2 MYO18A CTC-429P9.4 MGAT3 AXIN1 RXRA ADAMTS1 CENPB COL1A2 TRAPPC12 KIF1C DYNLT4
NECAB3 REXO1 FOXO4 STAT5B CAPN15 EFEMP2 METTL25B COL7A1 OSBPL5 FBXW5 MKNK2 PFKL APOLD1 FCSK TMEM129 KLF9 EGR1 ITPKC ARHGEF10L EVI5L ZFAND5 SH3RF3 UBC SUN2 FOSB
GIGYF1 EEIG1 MAP3K5 RELB AC108448.2 ADGRA2 SNX33 PKD1 COL5A2 FBRS EML3 SAP30L MYO9B ATG2A ZNF524 DBNL KLF13 ZNF219 ZNF862 LMNA PCED1A MYH9 THRA KLF11 ADAMTS2
TLE1 SLC38A10 ZFP36 EMC10 HEXIM1 RXRB SLC39A13 GAS1 TNK2 KIAA2013 RHOQ RP11-958N24.1 RGCC ZNF358 IGFBP4 FAM53B FLYWCH1 MAP3K11 DPPA5P4 CAPN10 PPP2R3B STEAP4 ANXA6 RNPEPL1 FKBP5
SESN2 IL4R KDM2A DLL1 AVPR1A GRIPAP1 MPG PIK3IP1 ZBTB47 DENND3 GLUL ZGPAT HBEGF COL3A1 CC2D1B PHETA1 NPEPL1 TCF21 ATF4 DNAH1 CHAC1 ABL1 RAB43 RHOT2 ICAM4
DNM2 HEXD TESK1 SH3TC1 CTD-2192J16.22 INAFM1 CAPS AKT1 PPP1R12C CD248 AC006978.6 BMP2 TNXB MAN2A2 PLEKHG3 MRNIP SELENOO LRP1 MBD3 ATXN7L3 SSBP3 MXRA8 JMJD7-PLA2G4B PPP6R2 TUBGCP6
OGFRL1 BTBD2 TMTC1 ITPK1 CSNK1G2 TWIST2 HTRA3 VMAC RETREG2 KMT2B LMTK1 MAN2C1 MMP2 NUMA1 ADAMTS5 FOXO3 ZFYVE28 NFKBIA MLLT6 CBX7 SYNE3 IRF3 LHFPL6 MPRIP TBX2
PSD4 LARGE1 CRISPLD2 MAPKAPK2 LTBP4 SPPL2B FIBIN CLCN7 CBX4 TK2 IL18R1 ADM ARL6IP4 PTPN9 ZDHHC7 FAM193B MAP3K10 ZSWIM8 NADK MNT AGO4 PSKH1 TPCN1 RP11-1212A22.1 ABHD17A

Transcription factor: JDP2 (Jun dimerization protein 2)
